Pancreatic Neoplasm
Homo sapiens, DisGeNET, curated associations

UMLS: C0030297
Class: Neoplastic Process

Associated genes (100):
- TP53 (tumor protein p53): score 0.90; CGI, CTD; 0 papers
- CDKN2A (cyclin dependent kinase inhibitor 2A): score 0.80; CGI, CTD, UNIPROT; 2 papers
- KRAS (KRas proto-oncogene, GTPase): score 0.70; CGI, CTD; 6 papers
- SMAD4 (SMAD family member 4): score 0.70; CGI, CTD; 0 papers
- BRCA2 (BRCA2 DNA repair associated): score 0.65; CGI, CTD; 2 papers
- BRCA1 (BRCA1 DNA repair associated): score 0.62; CGI, CTD; 1 papers
- STK11 (serine/threonine kinase 11): score 0.61; CGI, CTD; 1 papers
- PTEN (phosphatase and tensin homolog): score 0.44; CTD; 1 papers
- TERT (telomerase reverse transcriptase): score 0.44; CTD; 2 papers
- APC (APC regulator of Wnt signaling pathway): score 0.43; CGI; 0 papers
- PALB2 (partner and localizer of BRCA2): score 0.42; CTD; 1 papers
- SPINK1 (serine peptidase inhibitor Kazal type 1): score 0.41; CTD; 1 papers
- TSC2 (TSC complex subunit 2): score 0.41; CTD; 1 papers
- BAP1 (BRCA1 associated deubiquitinase 1): score 0.41; CTD; 1 papers
- EGFR (epidermal growth factor receptor): score 0.40; CTD; 1 papers
- HIF1A (hypoxia inducible factor 1 subunit alpha): score 0.40; CTD; 1 papers
- STAT3 (signal transducer and activator of transcription 3): score 0.40; CTD; 2 papers
- WT1 (WT1 transcription factor): score 0.40; CTD; 1 papers
- CXCL8 (C-X-C motif chemokine ligand 8): score 0.38; CTD; 1 papers
- PDX1 (pancreatic and duodenal homeobox 1): score 0.38; CTD; 3 papers
- MEN1 (menin 1): score 0.38; CTD; 2 papers
- CTNNB1 (catenin beta 1): score 0.37; CTD; 1 papers
- MMP2 (matrix metallopeptidase 2): score 0.37; CTD; 1 papers
- TGFB1 (transforming growth factor beta 1): score 0.37; CTD; 1 papers
- CD44 (CD44 molecule (IN blood group)): score 0.36; CTD; 1 papers
- CDH1 (cadherin 1): score 0.35; CTD; 1 papers
- MMP9 (matrix metallopeptidase 9): score 0.35; CTD; 1 papers
- SSTR2 (somatostatin receptor 2): score 0.35; CTD; 3 papers
- PLAU (plasminogen activator, urokinase): score 0.34; CTD; 1 papers
- PTGS2 (prostaglandin-endoperoxide synthase 2): score 0.34; CTD; 4 papers
- NRP1 (neuropilin 1): score 0.34; CTD; 1 papers
- MSLN (mesothelin): score 0.34; CTD; 1 papers
- ATM (ATM serine/threonine kinase): score 0.33; CTD; 2 papers
- GADD45A (growth arrest and DNA damage inducible alpha): score 0.33; CTD; 1 papers
- PPARG (peroxisome proliferator activated receptor gamma): score 0.33; CTD; 2 papers
- SST (somatostatin): score 0.33; CTD; 1 papers
- PALLD (palladin, cytoskeletal associated protein): score 0.33; CTD; 0 papers
- RNF43 (ring finger protein 43): score 0.33; CGI; 0 papers
- AKT2 (AKT serine/threonine kinase 2): score 0.32; CGI; 0 papers
- PTCH1 (patched 1): score 0.32; CTD; 1 papers
- RB1 (RB transcriptional corepressor 1): score 0.32; CTD; 1 papers
- SOD2 (superoxide dismutase 2): score 0.32; CTD; 1 papers
- TGM2 (transglutaminase 2): score 0.32; CTD; 1 papers
- TNF (tumor necrosis factor): score 0.32; CTD; 1 papers
- TNFSF10 (TNF superfamily member 10): score 0.32; CTD; 1 papers
- DAXX (death domain associated protein): score 0.31; CTD; 1 papers
- NR5A2 (nuclear receptor subfamily 5 group A member 2): score 0.31; CTD; 2 papers
- KDR (kinase insert domain receptor): score 0.31; CTD; 1 papers
- LDHA (lactate dehydrogenase A): score 0.31; CTD; 1 papers
- EPCAM (epithelial cell adhesion molecule): score 0.31; CTD; 1 papers
- MYC (MYC proto-oncogene, bHLH transcription factor): score 0.31; CTD; 1 papers
- FXYD3 (FXYD domain containing ion transport regulator 3): score 0.31; CTD; 1 papers
- PTHLH (parathyroid hormone like hormone): score 0.31; CTD; 1 papers
- RAP1GAP (RAP1 GTPase activating protein): score 0.31; CTD; 1 papers
- MAP2K4 (mitogen-activated protein kinase kinase 4): score 0.31; CGI; 0 papers
- SSTR1 (somatostatin receptor 1): score 0.31; CTD; 1 papers
- TYMS (thymidylate synthetase): score 0.31; CTD; 1 papers
- TFPI2 (tissue factor pathway inhibitor 2): score 0.31; CTD; 1 papers
- IL24 (interleukin 24): score 0.31; CTD; 1 papers
- CD24 (CD24 molecule): score 0.31; CTD; 1 papers
- ABO (ABO, alpha 1-3-N-acetylgalactosaminyltransferase and alpha 1-3-galactosyltransferase): score 0.30; CTD; 2 papers
- AHR (aryl hydrocarbon receptor): score 0.30; CTD; 2 papers
- ATRX (ATRX chromatin remodeler): score 0.30; CTD; 1 papers
- AXL (AXL receptor tyrosine kinase): score 0.30; CTD; 1 papers
- BCL2L1 (BCL2 like 1): score 0.30; CTD; 1 papers
- KLF5 (KLF transcription factor 5): score 0.30; CTD; 1 papers
- CLPTM1 (CLPTM1 regulator of GABA type A receptor forward trafficking): score 0.30; CTD; 1 papers
- CNR1 (cannabinoid receptor 1): score 0.30; CTD; 1 papers
- CNR2 (cannabinoid receptor 2): score 0.30; CTD; 1 papers
- DPYD (dihydropyrimidine dehydrogenase): score 0.30; CTD; 2 papers
- TYMP (thymidine phosphorylase): score 0.30; CTD; 1 papers
- SLC29A1 (solute carrier family 29 member 1 (Augustine blood group)): score 0.30; CTD; 1 papers
- EP300 (EP300 lysine acetyltransferase): score 0.30; CGI; 0 papers
- EFEMP1 (EGF-like fibulin extracellular matrix protein 1): score 0.30; CTD; 1 papers
- FGF13 (fibroblast growth factor 13): score 0.30; CTD; 1 papers
- GAGE1 (G antigen 1): score 0.30; CTD; 1 papers
- NR4A1 (nuclear receptor subfamily 4 group A member 1): score 0.30; CTD; 1 papers
- IFNA1 (interferon alpha 1): score 0.30; CTD; 2 papers
- IFNA2 (interferon alpha 2): score 0.30; CTD; 1 papers
- IFNA5 (interferon alpha 5): score 0.30; CTD; 1 papers
- LY6E (lymphocyte antigen 6 family member E): score 0.30; CTD; 1 papers
- NFKBIA (NFKB inhibitor alpha): score 0.30; CTD; 1 papers
- RBBP8 (RB binding protein 8, endonuclease): score 0.30; CGI; 0 papers
- CCL20 (C-C motif chemokine ligand 20): score 0.30; CTD; 1 papers
- SSTR3 (somatostatin receptor 3): score 0.30; CTD; 1 papers
- SYCP1 (synaptonemal complex protein 1): score 0.30; CTD; 1 papers
- VEGFB (vascular endothelial growth factor B): score 0.30; CTD; 1 papers
- TP63 (tumor protein p63): score 0.30; CTD; 1 papers
- TNFRSF10B (TNF receptor superfamily member 10b): score 0.30; CTD; 1 papers
- CFLAR (CASP8 and FADD like apoptosis regulator): score 0.30; CTD; 1 papers
- BCAR1 (BCAR1 scaffold protein, Cas family member): score 0.30; CTD; 1 papers
- ANXA10 (annexin A10): score 0.30; CTD; 1 papers
- FOXP1 (forkhead box P1): score 0.30; CTD; 1 papers
- ETAA1 (ETAA1 activator of ATR kinase): score 0.30; CTD; 1 papers
- SUGCT (succinyl-CoA:glutarate-CoA transferase): score 0.30; CTD; 1 papers
- ZNRF3 (zinc and ring finger 3): score 0.30; CTD; 2 papers
- RABL3 (RAB, member of RAS oncogene family like 3): score 0.30; CTD; 1 papers
- MIR1179 (microRNA 1179): score 0.30; CTD; 1 papers
- LINC00673 (long independently transcribed non-coding RNA 673): score 0.30; CTD; 1 papers
- CCAT1 (colon cancer associated transcript 1): score 0.30; CTD; 1 papers
